Set: HCT 116
Species: Homo sapiens
Database: Enrichr library DepMap CRISPR GeneDependency CellLines 2023
Set type: genes whose CRISPR knockout reduces the fitness of a cancer cell line
Resource: https://depmap.org/

Genes (400):
MRPS27, CALM2, SCGB2A2, GPX8, MRPS25, NSMCE4A, SREK1, RDH5, PDE4D, RPL23A, CRLF3, PTBP1, GGN, MDM4, TTC9C, YPEL3, NKAPD1, PSME2, UTP14A, NR2C2AP, KRAS, MTERF3, RAD51B, YTHDF2, FER,
ZC3H13, TLCD1, EEF1A1, VPS45, LSM12, TMEM50B, AQP7, DDI2, SPAG5, PDC, CIRSR, SUCLA2, ALDOC, NFYA, CNOT7, CCL1, INHBE, PPIH, ISYNA1, CREBBP, MRPL48, CTXN1, DEFB128, EIF4H, USP17L10,
KIAA1143, PCNT, PTCD1, KNTC1, PXN, H4C5, SLC30A5, C12orf75, CHD1, FAM222B, RBM34, COX4I1, PARD3, GPI, ANP32B, LCE2C, MBTD1, NFKBIE, EEF1AKMT3, RPL36A, CCDC88B, NIPBL, CNIH4, GET1, SAFB,
MED10, SLC25A38, ZNF486, PLA2G7, TBC1D28, PDZD9, RAB6A, PRDM10, ABRAXAS1, CNOT2, BRCA1, CACYBP, UBA6, EIF4EBP2, ARL3, ZNF285, KRTAP21-1, EXOC8, MTHFD1, USP18, PTTG1, MRPL16, UCHL5, APBA2, ARHGAP11A,
RNASEK, PRRC1, RARS2, KRTAP5-3, CCDC12, CUL2, EMC4, SFR1, RABIF, BRD2, CRYGD, ARHGEF5, CEP152, TTC19, RDM1, H4C1, FAM25A, POC1A, SSBP3, ZDHHC8, BTRC, CHTF8, MRPL50, SAP130, POLR3D,
GSTA5, CWC25, HK2, CEP290, PPP2R2A, BTAF1, SPRR1B, ZNF730, RPL6, DEFB129, NPM1, GART, RPSA, KRT8, WARS2, ANKRD49, HNRNPF, PIGB, SUMO2, CFAP97D1, DOLK, PSMG1, EMC1, ATP23, PRPF39,
ARID4B, COMMD6, ALG8, WRN, GUCA2A, IGSF10, GCSH, APEX1, CARM1, MALL, BEX2, EPOP, NGLY1, C1D, VCL, KRTAP9-6, BAP1, OLA1, SDF2, MINDY2, PIK3R4, REV3L, WDR73, METTL1, SHOC2,
MICOS13, RCC1L, SELENOK, MED19, C1QBP, CTNNB1, PPA2, EXTL2, ABHD15, RSRC2, GOLM2, LENG8, UQCRQ, MAPK1, PIGS, DDN, KRTAP5-1, NME2, TSC2, VPS26A, RRN3, UBIAD1, GMNN, TYRO3, PDCL,
FAR2, TAF13, THAP5, PC, ESCO2, EXOC4, PPP6C, KRT6A, SLC3A2, PGP, CXCL2, ATP5MK, SNRPD3, SNX16, CKS2, IDH3A, TMEM92, ISCA1, PHTF1, HEMK2, LGALS9, RPE65, ZWILCH, RPS10, PDCD5,
CEP97, PRKAG1, ENO1, POLQ, TIMM17A, TRNAU1AP, EIF5AL1, ZNF593, SIGLEC11, SUZ12, GNA13, GPATCH8, YJEFN3, ICE2, PAQR6, NXT1, FKBPL, AKTIP, RPL22L1, RFC1, RPL15, MCMBP, TPRKB, KLHL27, TAF1D,
FCGR1A, PMM2, RPL13A, ARHGEF28, RPL21, PNISR, HEATR3, IMPDH2, AP3M1, RIC8A, SMG1, SINHCAF, MDM2, COA5, DPY30, BAZ1B, SPCS1, MEN1, PGBDF, KRT10, BET1, COQ5, PHF12, COX5B, TUBB4B,
MPHOSPH6, GATAD2A, ATXN10, ANAPC13, PIK3CA, DLD, ACSL3, PARN, DPCD, BRCA2, F11R, MPHOSPH8, RAB7A, AKR1B15, RNF181, PDZK1, PRKAR2A, JTB, HNRNPA1, PARD6B, EIF3L, EIF5B, SMIM3, GML, PTP4A1,
NDUFB1, NPM3, CCP110, IL18, UVRAG, RPS2, MLX, IKZF5, KCNJ9, SNRNP48, PNKP, SLC25A5, PPY, TCF7L2, CCDC112, RELA, CA5A, CNEP1R1, ATP5MG, INTS4, LCMT1, AHCYL1, SLX9, MED7, C10orf95,
CCDC43, USB1, SLC7A1, PMVK, MED24, DLST, KIF18B, UQCR11, CEP85, PSME3, POM121, LCE1B, BBS5, JMJD6, LCE1F, BARD1, MTF2, ANKRD11, COXFA4, LTF, DPPA3, RPL35A, AMY2A, UMPS, SLC4A7,
YWHAZ, LYRM2, NRBF2, BRI3, RRAD, SMS, ELOF1, LTB4R, CAD, NSRP1, ABHD17A, C17orf58, UGT2B11, PPM1D, LENG1, TUBD1, YPEL1, SSR2, FAM50A, MRE11, ZNF91, PRKAR1A, CAMLG, GNAQ, SMIM7,
SCG5, TEDC2, TRMT10C, PRCC, RAB10, CDIN1, DNAJB6, BCL10, DHODH, RRP36, GLMN, WDR36, RPL7L1, EXOC2, HECTD1, WDR70, OGA, SEPHS2, LMBR1L, EVI2A, LDB1, MED15, CEPT1, POLR1G, LIG1
